Gene set: PMC8561673-NIHMS1742950-supplement-Table S2.xlsx-Table S2A PAX8 IP-ID PAX8
Species: Homo sapiens
Database: Enrichr library Rummagene transcription factors
Study: PMC8561673
Set type: gene sets mined from supplementary tables of open-access papers
Resource: https://rummagene.com/

Genes (70):
PHB2, RBBP4, ASH1L, MTA1, MBD3, SMARCC2, EP300, HAT1, CBFA2T3, TRIM21, BRD7, RUVBL2, NCOA2, CHD4, CHAF1A, EED, MTA2, CHD7, KDM1A, NCOR2, PHB1, HDAC2, GATA3, SETDB1, EZH2,
SMARCAD1, SMARCE1, KMT2A, L3MBTL3, PRMT5, SMARCA2, PBRM1, NCOR1, MBD2, PRMT1, EP400, CHD5, KDM4A, PAX2, KAT5, SPEN, SAFB2, CHD2, RUVBL1, SMARCA4, EZH1, SMARCC1, CBX5, CBX3, CHAF1B,
TRRAP, CHD3, EPC1, TADA2B, SMARCB1, GATAD2B, SMARCA5, PAX8, DNMT1, KMT2D, SIN3A, SMARCA1, HDAC1, SAP18, RBBP7, KAT7, SMARCD2, SAFB, CBX1, CHD1
